tetrahydrofolylpolyglutamate synthase activity
Caenorhabditis elegans, Gene Ontology annotations

Catalysis of the reaction: ATP + tetrahydrofolyl-(Glu)(n) + L-glutamate = ADP + phosphate + tetrahydrofolyl-(Glu)(n+1).

Identifier: GO:0004326
Synonyms: folylpolyglutamate synthase activity
Parent terms: is a acid-amino acid ligase activity
Aspect: molecular function
Evidence codes: IBA biological aspect of ancestor; IEA electronic annotation

Genes annotated directly (1):
- F25B5.6 (Putative folylpolyglutamate synthase): enables, IEA; IBA
